Gene list: GOBP_RNA_IMPORT_INTO_NUCLEUS
Species: Mus musculus
Database: MSigDB 2026.2.Mm, GO biological process
Description: RNA import into nucleus
Exact source: GO:0006404

Members (6):
- 1700009N14Rik (RIKEN cDNA 1700009N14 gene)
- Kpnb1 (karyopherin subunit beta 1)
- Ran (RAN, member RAS oncogene family)
- Rasl2-9 (RAS-like, family 2, locus 9)
- Snupn (snurportin 1)
- Tpr (translocated promoter region, nuclear basket protein)
